# STK17A (serine/threonine kinase 17a)

Organism: Homo sapiens
Source: KEA3, STRING library
Content: functional partners from STRING

Associated proteins (651):
CDC7 FBXO24 KLF7 YWHAH RABL2B EHBP1 DEDD2 GALNT6 GPX7 ARRDC2 TPM2 TMEFF2 MFSD6 ARHGEF19 HECW1 GABPB1 CLTCL1 GEM PRKN FZD9 EEF1G CLXN ARL5B HSF2 ISCA1
ARF6 RNF19A GALNT1 RAB11B EFCAB3 CAMKK1 ARL5C CABP2 ARRDC5 PDP2 MEF2A CLDN15 PPP1R14A SLC10A5 MYLK SCG3 REM1 ARL5A PPM1E AKT1 CRADD NDUFS3 NABP2 MAGI3 RHEB
MYH1 SAMD9L ANKRD20A4P NF1 ATF4 MRAS RRAS CDK6 NEK7 UBAP2L TSSK6 ERP27 SRD5A2 DNAJA1 CEBPG EFCAB6 RHOB PRKACG VSIG1 FCER2 COX17 RPS6KB2 CLTC ANKRD50 CDC42
CKS1B TEN1-CDK3 TTBK2 ACTN4 MOCOS EFCAB11 PRDX3 PRKAR1B BECN1 TNNC1 AURKC CIB1 RASD1 WTIP TNFAIP8 EFCAB13 CFL1 KLF6 CDK7 ARRDC1 TTN FBXW10 MYH6 PDP1 OPRM1
CABP1 PRKX GAPDH CDK1 NFE2L1 PPP3R1 ADCK1 ARL1 ATP2C2 RAD51C ARF5 ARL15 SPO11 MUS81 RHEBL1 PLIN2 AURKA HOXA6 CTTNBP2 YWHAQ SYN2 RASSF4 SMARCA2 REM2 MAP2K2
AEN MYL3 MAP1B MYH4 NDUFB11 TSSK4 ATP2A1 MYL9 RABL2A YWHAG SGK1 FBXW8 ITGB8 HECW2 KIF2A OSBP EFCAB8 PPP3R2 MYL4 DNAJB1 SRF ARRDC4 COL21A1 NME5 YWHAE
DAPK3 ZNF443 ARHGAP4 ECT2L STK4 RND2 CCT2 HOXC6 ATP2C1 GFRAL TXNIP BASP1 STK40 TNIK CDK17 FBXW10B CDKL1 ARL3 CPLANE2 TSSK1B CALM2 ARRDC3 TDRD15 ACTN3 RASL11A
CDKN2D COL4A3 RHOBTB3 UBB RHOH TSSK3 AURKB PPP1CA MAPK15 GUCA1B HRAS BTBD6 ARL17B CPVL RNF17 MYL1 EHBP1L1 CASP7 TDRD1 MAP2K6 ACTN2 VSNL1 ELP2 PPP3CB RAB25
GSK3B CHP2 SMARCA4 TNNC2 GPR87 OSBPL7 KHSRP CALB1 CSNK2A2 ARL11 RAB11A RPRD1B CDK16 PRDX2 MYH11 SESN1 PPP2CA ARHGEF35 KCNIP2 DRC8 AIF1L PPP4C MCHR2 DIRAS3 ACCSL
EFCAB7 RAB4B RASD2 SLC25A5 RIT2 EFNB2 CD22 MAPK12 RAB20 CHP1 CDK2 CALML5 MAGEH1 PDCD5 LRP12 IFIT1B BMP2K RAB11FIP2 MAP2K5 GSPT1 LDLRAD4 MAPK6 WDR86 ARL17A CETN2
PIM1 FBXW7 CDK10 RHOT1 ARL8B RRAS2 SAMD9 PPP3CA HORMAD1 CDC50B TIMM50 CALML6 AKT2 TP53 ACCS THRSP TRIM23 NR3C1 PRKAA1 RAD50 VPS41 PVALB PPP5D1P ARL10 SLC2A6
SBNO2 AKR1A1 SFN PRKACB GABPB2 GART PRDX4 HPCAL1 UBLCP1 LAPTM5 PPP6C RAB2A HMCN2 DLL1 HSF4 OCM SLC2A8 CAVIN2 VRK1 EPS15 DNAJC1 TPM3 GUCA1A CAT RIT1
RAB42 GAPDHS FBXW2 STK32B RAP1B GPCPD1 ITPR3 RNF41 MAPK9 IFNGR2 ASPH RAP2A CALB2 TP73 NME3 HASPIN PMEPA1 EFCAB9 RPL13A SPATA21 PBXIP1 HSF1 ARL4C SPSB4 OXSR1
ANKRD28 PDGFD SPEG NIM1K TDRD6 TMTC2 HSFX2 RPS6KB1 RHOJ ATR DYRK2 THRAP3 SLC39A5 RAB2B OGFOD1 MAPK1 SOCS2 RASL10A OSBP2 CABP5 PPFIA2 AAK1 ITPR1 STK25 CALN1
ARID4A PTPRF PPP1R12A MYO18A PPP2CB CDK4 GPR45 BTBD2 IKZF1 RHOV TPM1 SYN3 CABP4 GMEB1 RHOBTB1 MYL6 ARL8A TNFRSF21 ACOT4 TDRD5 CALML3 PKMYT1 RASL12 MAPK10 TPM4
CALM1 CETN3 AKT3 DIRAS1 ARF3 ARL13B PPP5C RAC3 SIVA1 GATAD1 MEF2B MYL5 PPP1CC CARD14 MAPK13 ZNF22 PRDX1 CDK18 HORMAD2 STX6 CITED2 PPP4R3B RHOD RCVRN RAB14
CDC25C TIPE1 EPS8L2 ACTN1 ARL4A CAMKK2 TMEM223 SPOPL XIRP1 C18orf21 PRKAA2 DSTN ARL14 TRIP13 CTDSPL ARL16 GRIN1 SPOP RHOU BIN1 DNAJC19 PPEF2 PAK1 RAD54L GLUL
IFIT1 RHOBTB2 SLC2A12 RASL10B TMEM45A OSBPL3 RALA CSPP1 MBIP CIB4 BCLAF1 ACADS TRIM16L SGK2 YWHAB MYH9 AIF1 MAP2K3 LYN GUCY2F ARL4D USP32 PTPN9 RAC2 KCNIP3
PPM1F PIM3 SLC23A2 UTP11 SRD5A1 TNFRSF25 FCRL4 CTDSP2 MYLK4 ERAS SPSB1 ARL9 GUCA1C GPR12 SLC23A1 EPS15L1 RASL11B RPRD1A SLC4A7 RHOT2 CABP7 MEF2C MAPK3 MAP2K1 SND1
NOX4 SGCB GALNT13 LPXN GAK TSSK2 BTBD17 MTMR11 STK32C BNIP1 PPEF1 RAP1A MYL12A RASSF2 KRAS PSMC3IP STK11 KLF12 MAPK11 BTBD3 PNMA8B SHOC2 FBXW9 PTK7 CDC25A
MYH3 ATP2B1 BIRC3 TMEM101 CALML4 TDRD7 KCNIP1 KCNIP4 CIB2 HMGCR SCGN PRKACA RHOA ADCK2 CETN1 TMX2 RAP2C MYH7 PPP1CB RAB39A RHOC RAD1 CAMK2N1 SGK3 CTDNEP1
MYOT LRGUK HPCA DNAJC27 MYL7 ATP2A3 RND1 UGGT2 RAB12 RND3 SLAMF8 RAB39B CDC25B RHOQ RHOG SLC2A13 NCALD STK32A ARHGEF5 GPR63 USP34 DMC1 MAPK7 HSD17B10 BIRC8
NEK2 BTBD1 SPTBN1 VRK2 CDK5 ANKRD52 NDUFA1 NUAK1 MAPK14 CLHC1 MEF2D HSFX1 PHF1 CALM3 STK24 SESN3 PSMD3 SYNRG MREG PRKDC ARL6 MYL10 MOS NCS1 MAPK8
TP53RK RALB OCM2 DIRAS2 KLHL20 RAD54B AHCYL1 SEPTIN2 P2RY10 HSPA13 PPP3CC ARF4 MYH7B RAB4A TRAF7 EGFLAM PIM2 PRUNE2 GPN2 MYH10 RAD17 CTDSPL2 MFHAS1 MYL12B FBXO16
NCOA3 MYL6B RERG IRAK4 CFDP1 CFL2 CDK15 SDK1 CIB3 DAP CARD11 CTDSP1 NUP35 RRAD HPCAL4 RERGL ATP2A2 PPP1R1A SLC25A6 NEK6 MYL11 MYH8 MYL2 OSBPL6 NOSIP
STX10 SYN1 HSD3B1 CDK3 TESC LONP1 PHKG2 ZBTB33 RAC1 CDC23 A1BG-AS1 STX8 RAP2B SEC24C NRAS CTDP1 MAPK4 RHOF SLC2A10 PDIK1L NDUFA9 RHBDL3 TENT5A MAS1L YWHAZ
ARF1
